Gene set: TMEM59
Species: Homo sapiens
Database: Harmonizome dataset Pathway Commons Protein-Protein Interactions
Description: transmembrane protein 59. This gene encodes a protein shown to regulate autophagy in response to bacterial infection. This protein may also regulate the retention of amyloid precursor protein (APP) in the Golgi apparatus through its control of APP glycosylation. Overexpression of this protein has been found to promote apoptosis in a glioma cell line. Alternative splicing results in multiple transcript variants. [provided by RefSeq, Feb 2015] (NCBI Entrez Gene Database, 9528)
Link: http://www.ncbi.nlm.nih.gov/gene/9528
Set type: interacting protein
Association: protein-protein associations from low-throughput or high-throughput protein-protein interaction data
Measurement: association by data aggregation

Genes (9):
- AP1M1 (adaptor related protein complex 1 subunit mu 1)
- AP2M1 (adaptor related protein complex 2 subunit mu 1)
- ATG16L1 (autophagy related 16 like 1)
- ELAVL1 (ELAV like RNA binding protein 1)
- HNF4A (hepatocyte nuclear factor 4 alpha)
- MAP1LC3A (microtubule associated protein 1 light chain 3 alpha)
- PARP2 (poly(ADP-ribose) polymerase 2)
- RYK (receptor like tyrosine kinase)
- UBC (ubiquitin C)
